Organism: Mus musculus
Source: Enrichr library MGI Mammalian Phenotype Level 4 2024
Set type: genes associated with a phenotype
Resource: http://www.informatics.jax.org/

Genes (10):
- Foxo3 (forkhead box O3)
- Ing5 (inhibitor of growth family, member 5)
- Setd6 (SET domain containing 6)
- Rfxap (regulatory factor X-associated protein)
- Rad54l (RAD54 like (S. cerevisiae))
- Aurka (aurora kinase A)
- Esyt1 (extended synaptotagmin-like protein 1)
- Epb41l1 (erythrocyte membrane protein band 4.1 like 1)
- Ceacam16 (CEA cell adhesion molecule 16)
- Kctd1 (potassium channel tetramerisation domain containing 1)

Gene list: Sclerocornea MP:0012121
